Cell type: T Regulatory Cell, lymph node
Species: Homo sapiens
Database: Human Reference Atlas ASCT+B tables
Located in: Interfollicular Cortex; Paracortical Cord
Organ: lymph node
References: Kunicki MA, Amaya Hernandez LC, Davis KL, Bacchetta R, Roncarolo MG. Identity and Diversity of Human Peripheral Th and T Regulatory Cells Defined by Single-Cell Mass Cytometry. J Immunol. 2018 Jan 1;2001:336-346. https://doi.org/10.4049/jimmunol.1701025. Epub 2017 Nov 27. PMID: 29180490.; https://doi.org/10.4049/jimmunol.1701025

Gene markers (3):
IL2RA FOXP3 CTLA4

Protein markers (4):
- CD25+
- CD3+
- CD4+
- FOXP3+
